Organism: Homo sapiens
Source: Gene Ontology annotations
Aspect: biological process
Evidence codes: IEA electronic annotation; IEP expression pattern; ISS sequence or structural similarity; NAS non-traceable author statement

Genes annotated directly (6):
- PDCD10 (programmed cell death 10): involved in, NAS PMID:17657516
- KDR (kinase insert domain receptor): involved in, ISS; IEA
- KRIT1 (KRIT1 ankyrin repeat containing): involved in, NAS PMID:17657516
- CCM2 (CCM2 scaffold protein): involved in, NAS PMID:17657516; IEA
- GJA5 (gap junction protein alpha 5): involved in, IEA
- CD34 (CD34 molecule): involved in, IEP PMID:17261663

Complexes and other annotated entities (1):
- CCM endothelial permeability complex: involved in, NAS PMID:17657516

Further genes annotated to more specific terms (80):
CTNNB1 RAP1BL RAP2C RDX TIE1 ICAM1 S1PR1 HEY1 HPSE NRG1 SETSIP EDNRA MAGI1 SOX17 PPP1R16B MYADM GSTM3 ROBO4 PROX1 JAG1 RHOA FSTL1 ACVR2B MET CSNK2B
MIR21 F11R MSN SPRY1 MESP1 AMOTL2 BSG NR2F2 PECAM1 ACVR1 TJP3 NOTCH1 PDPN STC1 SPTBN4 SMAD4 FBN1 EZR MARVELD2 SOX18 RBPJ RAPGEF1 PRKD2 PDE2A TJP1
CLDN3 TJP2 KCTD10 CUL3 PDE4D EDN1 RHOB AFDN RAPGEF3 STARD13 CLDN1 HEY2 RAPGEF2 EDF1 RAP1A NRP1 ACVRL1 DLL4 CDH5 KDM6B RAP1B SCUBE1 DLL1 COL18A1 DSP
FOXP3 BMPR2 F2RL1 EHF PROX2

GO term: endothelium development
The process whose specific outcome is the progression of an endothelium over time, from its formation to the mature structure. Endothelium refers to the layer of cells lining blood vessels, lymphatics, the heart, and serous cavities, and is derived from bone marrow or mesoderm. Corneal endothelium is a special case, derived from neural crest cells.
Identifier: GO:0003158
Parent terms: is a epithelium development
Child terms with annotated genes: morphogenesis of an endothelium (14); endothelial cell differentiation (68); glomerular endothelium development (4)
